Organism: Homo sapiens
Source: Gene Ontology annotations
Aspect: biological process
Evidence codes: IBA biological aspect of ancestor; IDA direct assay; IEA electronic annotation

Genes annotated directly (5):
- CORO1C (coronin 1C): involved in, IDA PMID:30220460
- MICALL2 (MICAL like 2): involved in, IEA
- SNX1 (sorting nexin 1): involved in, IDA PMID:37322239
- SNX5 (sorting nexin 5): involved in, IDA PMID:37322239
- TMCC1 (transmembrane and coiled-coil domain family 1): involved in, IDA PMID:30220460; IBA

Complexes and other annotated entities (1):
- SNX1-SNX5 sorting nexin complex: involved in, IDA PMID:37322239

GO term: endosome membrane tubulation
A membrane tubulation process occurring in an endosome membrane.
Identifier: GO:0097750
Synonyms: endosomal membrane tubulation
Parent terms: is a endosome organization; is a membrane tubulation
